mitochondrial prohibitin complex
Homo sapiens, Harmonizome dataset COMPARTMENTS Text-mining Protein Localization Evidence Scores

A complex composed of two proteins, prohibitin 1 and prohibitin 2 (PHB1/PHB-1 and PHB2/PHB-2) that is highly conserved amongst eukaryotes and associated with the inner mitochondrial membrane. The mitochondrial prohibitin complex is a macromolecular supercomplex composed of repeating heterodimeric subunits of PHB1 and PHB2. The mitochondrial prohibitin complex plays a role in a number of biological processes, including mitochondrial biogenesis and function, development, replicative senescence, and cell death. (Gene Ontology, GO_0035632)

Set type: cellular component
Association: protein-cellular component associations from automated text-mining of biomedical literature
Measurement: association by text-mining

Genes (8):
- PHB1 (prohibitin 1)
- PHB2 (prohibitin 2)
- SPHK2 (sphingosine kinase 2)
- PPP1R9A (protein phosphatase 1 regulatory subunit 9A)
- SEPTIN9 (septin 9)
- SPHK1 (sphingosine kinase 1)
- MBTPS1 (membrane bound transcription factor peptidase, site 1)
- TFAM (transcription factor A, mitochondrial)
